# ZNF595 (zinc finger protein 595)

Organism: Homo sapiens
Source: ChEA3 tissue library, innate immunity
Content: genes co-expressed with the factor in samples of this tissue

Co-expressed genes (300):
PRSS27 RP11-358L22.2 ZNF66 STPG1 ETFBKMT TRIM73 CRPPA RP11-111M22.2 MINAR2 ZNF70 RHD ZNF280B GCNT3 TNR TRIML2 GJD2 FMO3 PGM5P2 SAG RP3-449O17.1 FAM221A SPINK9 RPS6KA5 CA5A SCRG1
AC005086.1 ZBTB8B LRRC74B RP11-566K19.12 ABHD1 CHST6 PLXDC1 CHST12 FAM107A GRAMD4P3 PLA2R1 RP5-994D16.11 SPP2 EML6 MED15P9 APOBEC3D PLPP2 SACK1F CYP3A5 RP11-93O17.2 RBM22P2 ZNF665 GEMIN6 ZNF527 ZIK1P1
LMOD3 RP11-229P13.2 METTL8 PGBD4 PCDHB1 ZNF208 MAB21L3 HNRNPA1P54 NAP1L6P STAP2 ANKS4B ZNF829 CIBAR1P2 ZNF114 RIC8B AC073065.3 MCF2L2 MANSC1 METTL21A ZNF442 CMB9-22P13.1 RAD52 ELAPOR1 ZC3H8 ZSCAN22
NUGGC TMEM78 MYO15A ZNF321P ZNF891 GSDMB DCD GSTO2 NAALADL2 MYLK3 ZBTB8A SLC9A4 RP11-578F21.4 SLC3A1 CTD-2521M24.4 KIR3DX1 PCBD2 LRRC2 SLC13A5 RP11-350O14.18 HLA-V SLC24A2 SPIRE2 NMD3 SPATA17
SLC35A3 SLC25A16 MRPS17P1 KCNJ6 SCYL3 RP11-310N16.1 EXPH5 ASB3 CFAP74 TSPAN10 RP11-307A17.2 PPP1R13L EFCAB12 DEPDC4 RP11-451G4.2 USHBP1 MARVELD3 NOS1 SLC35G5 GDPGP1 LIPH H4C15 PLAG1 C2orf81 GOLGA6L22
SIX3 CPEB1 FBXL18 ZNF490 ALG14 ARID5B TTLL5 AC006509.7 AC019109.1 RAD54L2 MS4A2 TRIM72 ZNF546 RNF222 CLDN4 OR9Q1 AC008914.1 MGA PPM1K ZBTB25 RP11-15G8.1 RNFT2 CEP41 TMTC3 ZNF426
ZNF570 ERBB3 POTEC HSD17B2 REXO1L1P PRR19 ZNF493 NPFFR1 ZNF26 BTBD9 MPIG6B CNKSR3 PPIAL4G ASPA TRPM6 CATSPERG PDE11A MRPS23 RP11-38O23.4 ZNF397 SERPINA10 NEK5 POU2AF1 CFAP92 SRGAP1
LDB3 PNLIPRP1 GPLD1 ZNF835 RP11-154D6.2 MS4A10 SCNN1A CYP4F8 BPHL GOLGA6L2 EYA1 ZNF716 RP11-324H7.1 PDE10A SLC4A5 RASEF FAM153CP EFCAB5 CRX RAD51D SLC35E3 WDR31 HOXB13 CTD-2062F14.2 RP11-484L7.1
RP5-928E24.4 HEPACAM KLRD1 KLK2 C2CD3 AIPL1 DPP6 AC004386.4 ADAMTSL3 EEF1A1P31 PCSK7 SCN2B PCDHGA6 CTSLP2 LETM1 GTF2IRD2 RP11-749H20.3 IRAK1BP1 UBE2D4 WDR43 CDH19 SLC47A2 TFAP4 DMAC2L COL8A1
TOGARAM2 ZNF268 MYCBPAP PDZD7 RPS3AP46 ANXA8L1 ADGRD2 PRRT2 TBC1D8B PATJ ARHGEF26 GNG7 AP002962.1 CLDN11 NEUROD1 HERC2P8 TMEM144 TCF23 CDKL1 CFAP107 MECOM AFG2A RP11-628J14.1 MROH7 ANKS1B
FADS6 Z97634.3 AL023875.1 ZNF83 RIMS2 PKD1L2 INPP5F SRRM4 RPL21P135 ZNF383 HERC2P5 AC156455.2 ANKRD30B USP8 YAF2 SLC15A1 WFDC1 ACSBG1 IGSF9 TRMT9B XXBAC-BCX105G6.12 HERC4 SMAD2 RP11-24B13.2 FAM153B
PCDHA5 RP11-791G16.2 SHOX PTGR3 FGF13 LYPD5 IGHVII-23-1 ZNF765 RP11-629F19.1 FAM228B RP11-574M7.1 ZNF462 PLD5 HYKK TMEM212 MARVELD2 ATAD3C DIP2C-AS1 TYRO3 SULT1B1 FANCD2 RP1-321E8.5 OSBPL6 H2BC26 GTF2IP7
